# Regulation of expression of SLITs and ROBOs

Organism: Homo sapiens
Source: miEAA, miRPathDB Reactome mature

microRNAs (26):
hsa-miR-3605-3p hsa-miR-331-3p hsa-miR-18a-3p hsa-miR-92a-3p hsa-miR-100-5p hsa-miR-615-3p hsa-miR-652-3p hsa-miR-149-5p hsa-miR-125b-5p hsa-miR-1260b hsa-miR-186-5p hsa-miR-484 hsa-miR-4477a hsa-miR-4433a-5p hsa-miR-877-5p hsa-miR-99a-5p hsa-miR-423-3p hsa-miR-1180-3p hsa-miR-324-5p hsa-miR-888-3p hsa-miR-744-5p hsa-miR-653-5p hsa-miR-16-5p hsa-miR-6717-5p hsa-miR-1250-5p
hsa-miR-324-3p
